Organism: Homo sapiens
Source: Gene Ontology annotations
Aspect: molecular function
Further genes annotated only to more specific terms: 483
Evidence codes: IDA direct assay; IEA electronic annotation; NAS non-traceable author statement; TAS traceable author statement

Genes annotated directly (7):
- ARIH1 (ariadne RBR E3 ubiquitin protein ligase 1): enables, TAS PMID:10521492
- ATG16L1 (autophagy related 16 like 1): enables, TAS
- ATG3 (autophagy related 3): enables, IDA PMID:11825910; IEA
- ITCH (itchy E3 ubiquitin protein ligase): enables, TAS
- RNF139 (ring finger protein 139): enables, IDA PMID:17016439
- RNF14 (ring finger protein 14): enables, IDA PMID:11322894
- UBL4A (ubiquitin like 4A): enables, TAS PMID:2829204

Genes annotated directly: enables, IEA (9):
- UBE2B (ubiquitin conjugating enzyme E2 B)
- UBE2M (ubiquitin conjugating enzyme E2 M)
- UBE2U (ubiquitin conjugating enzyme E2 U)
- UBE2C (ubiquitin conjugating enzyme E2 C)
- UBE2T (ubiquitin conjugating enzyme E2 T)
- UBE2G1 (ubiquitin conjugating enzyme E2 G1)
- UBE2L6 (ubiquitin conjugating enzyme E2 L6)
- UBE2A (ubiquitin conjugating enzyme E2 A)
- ATG10 (autophagy related 10)

Shown not to apply (1):
- AKTIP (AKT interacting protein)

GO term: ubiquitin-like protein transferase activity
Catalysis of the transfer of a ubiquitin-like from one protein to another via the reaction X-ULP + Y = Y-ULP + X, where both X-ULP and Y-ULP are covalent linkages. ULP represents a ubiquitin-like protein.
Identifier: GO:0019787
Synonyms: small conjugating protein transferase activity
Parent terms: is a aminoacyltransferase activity; is a catalytic activity, acting on a protein
Child terms with annotated genes: ubiquitin-protein transferase activity (459); Atg12 transferase activity (2); NEDD8 transferase activity (11); SUMO transferase activity (34); ISG15 transferase activity (6); ubiquitin-like protein conjugating enzyme activity (41); ubiquitin-like protein ligase activity (406); UFM1 transferase activity (2)
